GO term: cardiac atrium formation
Species: Rattus norvegicus
Database: Gene Ontology annotations
Description: The developmental process pertaining to the initial formation of a cardiac atrium from unspecified parts. A cardiac atrium receives blood from a vein and pumps it to a cardiac ventricle.
Identifier: GO:0003210
Parent terms: is a cardiac chamber formation; part of cardiac atrium morphogenesis
Aspect: biological process
Evidence codes: IEA electronic annotation; ISO sequence orthology

Genes annotated directly (2):
- Mesp1 (mesoderm posterior bHLH transcription factor 1): involved in, IEA; ISO
- Bmp2 (bone morphogenetic protein 2): involved in, ISO
